CORTICOSTERONE
Homo sapiens, DSigDB

Evidence: ChEMBL activity

Targets (1):
- NFE2L2 (NFE2 like bZIP transcription factor 2): Potency 6513.1 nM; Potency 410.9 nM
